mitotic telomere maintenance via semi-conservative replication
Homo sapiens, Gene Ontology annotations

Any telomere maintenance via semi-conservative replication that is involved in mitotic cell cycle.

Identifier: GO:1902990
Parent terms: is a telomere maintenance via semi-conservative replication; is a mitotic cell cycle process
Aspect: biological process
Evidence codes: IEA electronic annotation; ISS sequence or structural similarity

Genes annotated directly (3):
- DNA2 (DNA replication helicase/nuclease 2): involved in, IEA; ISS PMID:23604072
- PCNA (proliferating cell nuclear antigen): involved in, IEA; ISS PMID:24115439
- RTEL1 (regulator of telomere elongation helicase 1): involved in, IEA; ISS PMID:24115439
